Organism: Homo sapiens
Source: miEAA, miRTarBase mature

microRNAs (2):
- hsa-miR-34a-5p
- hsa-miR-34c-5p

microRNA set: GRM7
